calyx of adult mushroom body
Drosophila melanogaster, FlyBase phenotype annotations (phenotypic class, or the anatomical structure affected)

Mushroom body calyx of the mature adult mushroom body.

Identifier: FBbt:00007385
Synonyms: adult calyx; adult MBC
Parent terms: is a mushroom body calyx; part of adult mushroom body

Genes whose perturbation gives this phenotype (23):
- Mcm3 (Minichromosome maintenance 3): Mcm3<smu> PMID:27283469; Mcm3<smu> PMID:10623902; Mcm3<smu> PMID:8790424
- stan (starry night): stan<E59> (somatic clone) PMID:12571111; stan<MB> (somatic clone) PMID:12571111
- mbmC (mushroom body miniature C): mbmC<1> PMID:8790424
- mbm (mushroom body miniature): mbm<N337> PMID:10454382
- qvr (quiver): qvr<EY04063> PMID:35961319
- inc (insomniac): inc<1> PMID:35961319
- mbd (mushroom body deranged): mbd<1> PMID:6799834; mbd<1> PMID:8790424
- eas (easily shocked): eas<alaP> PMID:15766757; eas<2> PMID:15766757
- mud (mushroom body defect): mud<4> PMID:10884435; mud<4> PMID:10623902; mud<1> PMID:10884435; 3 more
- ebo (ellipsoid body open): ebo<678> PMID:8790424
- amn (amnesiac): amn<unspecified> PMID:9760108
- futsch (futsch): futsch<olk1> PMID:15772149
- mbr (mushroom bodies reduced): mbr<1> PMID:10623902; mbr<1> PMID:8790424
- CkIIbeta (Casein kinase II beta subunit): CkIIβ<mbuP1> PMID:16530986; CkIIβ<mbuP1>; CkIIβ<mbuP1> PMID:12406573; 1 more
- shot (short stop): shot<3> (somatic clone) PMID:12571111
- Fas2 (Fasciclin 2): Fas2<e86> PMID:11807033
- mbt (mushroom bodies tiny): mbt<P2> PMID:9811608; mbt<P1> PMID:9811608
- Nrg (Neuroglian): Nrg<849> PMID:10623902; Nrg<849> PMID:8790424
- ey (eyeless): ey<JD> PMID:11153010; ey<D1Da> PMID:11153010
- Prosap (prosap): Prosap<749> PMID:29074576; Prosap<138> PMID:29074576; Prosap<8k> PMID:29074576
- cxb (calyx bulging): cxb<1> PMID:8790424
- rut (rutabaga): Adcy1<rut-1> PMID:9760108
- Pen (Pendulin): Pen<mbmB> PMID:8790424; Pen<mbmB> PMID:31965871
